# KLF1 (KLF transcription factor 1)

Organism: Homo sapiens
Source: ChEA3 tissue library, endocrine glands
Content: genes co-expressed with the factor in samples of this tissue

Co-expressed genes (300):
DEFA4, SETP3, HNRNPCL3, BPIFA4P, AC003002.4, CYCSP26, RP11-554D15.2, OR10AE3P, GTF2F2P2, HNRNPCL4, AC067940.1, CRCT1, DIPK1C, AC026954.6, GNAT2, ZNRF2P3, BCRP8, LONRF2P2, SAXO1, SUPT20HL1, LRRC53, CH17-124M20.1, SOX21, OR2K2, TMPRSS5,
RP11-720N19.1, TLK1P1, FAM74A3, RP11-54F2.1, AC011295.1, PITX2, TGM7, FCF1P1, H2AC10P, ANKRD34C, MYADML2, PPDPFL, SGCG, ROPN1, APOA5, TRAV10, AL022578.1, TMPRSS11E, PXT1, RP11-382B18.3, CLCA1, RP11-475E11.9, MAB21L1, RP11-259G18.1, AC005077.8,
RP11-311D14.1, ZNF324B, RP4-614C10.1, FXYD3, TRBV10-3, PMS2P7, HRCT1, CLC, RP11-797J4.1, RP11-336N8.3, CERS3, RP11-343C2.10, BTBD10P2, RP11-573M3.3, SOX3, FOXA1, APOA4, KLHL38, RBM14-RBM4, TREHP1, RP11-90E9.1, SOX2, HDC, FBXO39, SMR3B,
RPL12P2, ANKRD34A, CTD-2006C1.13, HSD11B1, RP4-791K14.2, TRIM80P, ADRB2, HOXA13, BNIP3P39, FXYD1, H3-7, RFESD, TNMD, LNP1, MYPN, AC003002.6, H3C6, RNF39, RP11-211G3.2, SOX10, HMGB3P22, GSC, TULP1, U91328.2, CTD-3222D19.2,
TRAV26-2, C12orf42, SUMO2P17, CAPNS2, VN1R83P, LRRC14B, ENPP7P2, H2BC20P, TRAV4, RPS6P7, SMPX, CDC42P1, PACSIN1, RP11-540D14.8, ANKRD36BP1, CTD-2224J9.8, KRT6B, UCP3, AC008694.3, AC092570.3, LOC100421166, C2CD4B, RP11-3K24.3, RAB4B-EGLN2, PCDHB6,
PMS2CL, AC004076.9, ABRA, AC008268.2, SPRR3, PMS2P2, SLC26A3, ASB2, MTCO1P48, ADGRF3, NKX2-3, CIMAP1A, LIN28AP1, RP11-195F19.5, AL590762.11, RP11-578F21.1, PAX7, SEPTIN7P9, SDR16C5, ADRB1, CH17-270A2.2, RTL1, ASPN, F2, CAV3,
UBTFL8, NANOGNBP2, TFAP2B, NPM1P24, ALDOB, SLU7, DNAJB4, PCARE, FP325317.1, BEST3, ANKRD2, H3C11, ITPRID1, MFSD8, CACNG1, AC099535.4, WRAP53, PRPF3, TRIM13, CTD-2554C21.1, RTL3, ELF5, ZGPAT, PMS2P1, H2AC12,
RP11-383G6.4, AC069368.3, SALL4P7, ZBED8, SDR42E2, WNT2, C6orf52, PKDREJ, CHRNG, ABCB5, PACSIN3, H4C16, ZC3H11B, SMTNL2, ING1, HELQ, APOBEC2, SLC39A2, H2BC16P, RP11-268I9.1, TRAF6, MAGED4, NTF4, NPPC, C19orf81,
ATF1, CSF3, PDE4D, NAP1L1P2, RP11-723O4.6, CTC-441N14.4, SNHG33, CDH15, ADCYAP1, ZNF8-ERVK3-1, CCT6B, CRYBB3, EGFLAM, CEP83, RPS2P45, DBP, CLDND2, MUC7, TLE4, HES1, PON3, ARHGAP11B, ZIC4, NPM1P14, RP11-210N13.1,
KERA, TUBA5P, CCR10, RP11-763B22.7, ANKRD35, TBC1D23, SLC10A1, PUS1, H2BC7, MESTP1, CAPN6, HSD3BP5, MLIP, AL358113.1, ZNF474, TMEM69, HNRNPA1P69, MFRP, MYOZ2, AC000078.5, GCOM1, H2BC21, ICOS, ASB5, CILP,
CCNK, HCRTR1, LMOD2, RPL32P3, RP11-849F2.7, EIF1AX, ANGPTL7, CHEK2P2, METTL1, TRAT1, POU5F1P3, EEF1A1P2, ZNF586, TCF15, H2BC15, EAPP, USP43, PI16, CTB-52I2.4, AC018755.18, OR13E1P, RBFOX1, RP3-472M2.2, RBAK-RBAKDN, IL32,
GJA1P1, PKDCC, PPP1R3D, DNAJB12, MTTP, PROCA1, CNOT4, OLFM4, FCGR2A, CDKL1, TTC33, PRMT1P1, H2BC8, POU2F3, PPM1B, ITM2A, MFAP5, H2BC6, HEY1, PLIN5, ATP6V1B1, ZNF181, NPHP3-ACAD11, STAP1, CHUK
